positive regulation of MHC class II biosynthetic process (GO:0045348)
Mus musculus, miEAA, GO Annotations indirect mature

microRNAs (32):
- mmu-miR-3097-5p
- mmu-miR-7b-5p
- mmu-miR-195a-5p
- mmu-miR-425-5p
- mmu-miR-199a-5p
- mmu-miR-466b-3p
- mmu-miR-203-3p
- mmu-miR-466f-3p
- mmu-miR-182-5p
- mmu-miR-200a-3p
- mmu-miR-466p-3p
- mmu-miR-34a-5p
- mmu-miR-466l-3p
- mmu-miR-27a-3p
- mmu-miR-217-5p
- mmu-miR-9-5p
- mmu-miR-466m-3p
- mmu-miR-29b-3p
- mmu-miR-375-3p
- mmu-miR-466c-3p
- mmu-miR-146a-5p
- mmu-miR-146b-5p
- mmu-miR-22-3p
- mmu-let-7e-5p
- mmu-miR-487b-3p
- mmu-miR-542-3p
- mmu-miR-1b-5p
- mmu-miR-204-5p
- mmu-miR-125a-5p
- mmu-miR-466o-3p
- mmu-miR-345-3p
- mmu-miR-138-5p
